Organism: Macaca mulatta
Source: Gene Ontology annotations
Aspect: biological process
Evidence codes: IBA biological aspect of ancestor; IEA electronic annotation

Genes annotated directly (3):
- REL (REL proto-oncogene, NF-kB subunit): involved in, IBA
- RELA (RELA proto-oncogene, NF-kB subunit): involved in, IBA; IEA
- RELB (RELB proto-oncogene, NF-kB subunit): involved in, IBA; IEA

Genes annotated directly: involved in, IEA (14):
CHUK, BIRC2, TRAF2, TRAF6, BIRC3, TAB1, MAP3K14, TAB3, TAB2, NFKB1, AMFR, BCL10, NFKBIA, BTRC

GO term: non-canonical NF-kappaB signal transduction
An intracellular signaling cassette characterized by the NIK-dependent processing and activation of NF-kappaB. Begins with activation of the NF-kappaB-inducing kinase (NIK), which in turn phosphorylates and activates IkappaB kinase alpha (IKKalpha). IKKalpha phosphorylates the NF-kappa B2 protein (p100) leading to p100 processing and release of an active NF-kappaB (p52). The non-canonical NF-kappaB signaling pathway is generally activated by ligands of the TNF receptor superfamily, including lymphotoxin beta (LTB), CD40, OX40, RANK, TWEAK and B cell-activating factor (BAFF).
Identifier: GO:0038061
Synonyms: NIK-IKK kinase cascade; NIK-IKK signaling pathway; NIK-IKK-alpha cascade; NIK/NF-kappaB cascade; NIK/NF-kappaB signal transduction; NIK/NF-kappaB signaling
Parent terms: is a intracellular signaling cassette
